GO term: malate transport
Species: Rattus norvegicus
Database: Gene Ontology annotations
Description: The directed movement of malate into, out of or within a cell, or between cells, by means of some agent such as a transporter or pore.
Identifier: GO:0015743
Parent terms: is a C4-dicarboxylate transport
Child terms with annotated genes: malate transmembrane transport (3)
Aspect: biological process
Evidence codes: IDA direct assay

Genes annotated directly (1):
- Slc25a10 (solute carrier family 25 member 10): involved in, IDA PMID:9733776

Further genes annotated to more specific terms (2):
- Ucp2 (uncoupling protein 2)
- Slc25a11 (solute carrier family 25 member 11)
